Organism: Homo sapiens
Source: Harmonizome dataset GO Biological Process Annotations 2025
Set type: biological process
Association: gene-biological process associations from curated gene annotations
Measurement: association by literature curation

Genes (72):
- CEACAM4 (CEA cell adhesion molecule 4)
- ELMO1 (engulfment and cell motility 1)
- ITGB3 (integrin subunit beta 3)
- FCGR2B (Fc gamma receptor IIb)
- ITGB1 (integrin subunit beta 1)
- CORO1C (coronin 1C)
- SYT7 (synaptotagmin 7)
- ALOX15 (arachidonate 15-lipoxygenase)
- RAB14 (RAB14, member RAS oncogene family)
- TREM2 (triggering receptor expressed on myeloid cells 2)
- NDUFA2 (NADH:ubiquinone oxidoreductase subunit A2)
- TGM2 (transglutaminase 2)
- ANXA3 (annexin A3)
- ITGAV (integrin subunit alpha V)
- C1D (C1D nuclear receptor corepressor)
- ARHGAP12 (Rho GTPase activating protein 12)
- ADGRB1 (adhesion G protein-coupled receptor B1)
- CDC42 (cell division cycle 42)
- TLR4 (toll like receptor 4)
- MYH9 (myosin heavy chain 9)
- ARHGAP25 (Rho GTPase activating protein 25)
- PECAM1 (platelet and endothelial cell adhesion molecule 1)
- DOCK1 (dedicator of cytokinesis 1)
- TAFA4 (TAFA chemokine like family member 4)
- CORO1A (coronin 1A)
- SLC11A1 (solute carrier family 11 member 1)
- SH3BP1 (SH3 domain binding protein 1)
- ANXA1 (annexin A1)
- MYD88 (MYD88 innate immune signal transduction adaptor)
- P2RY6 (pyrimidinergic receptor P2Y6)
- ADORA1 (adenosine A1 receptor)
- GSN (gelsolin)
- CD93 (CD93 molecule)
- RAB11FIP2 (RAB11 family interacting protein 2)
- CD36 (CD36 molecule (CD36 blood group))
- SRPX (sushi repeat containing protein X-linked)
- TYROBP (transmembrane immune signaling adaptor TYROBP)
- VAMP7 (vesicle associated membrane protein 7)
- MARCO (macrophage receptor with collagenous structure)
- LTAP1 (lipid transport auxiliary protein 1)
- LDLR (low density lipoprotein receptor)
- MEGF10 (multiple EGF like domains 10)
- BIN2 (bridging integrator 2)
- ANXA11 (annexin A11)
- AGER (advanced glycosylation end-product specific receptor)
- MESD (mesoderm development LRP chaperone)
- PIP5K1C (phosphatidylinositol-4-phosphate 5-kinase type 1 gamma)
- CD302 (CD302 molecule)
- HMGB1 (high mobility group box 1)
- AIF1 (allograft inflammatory factor 1)
- TYRO3 (TYRO3 protein tyrosine kinase)
- PLD4 (phospholipase D family member 4)
- RARA (retinoic acid receptor alpha)
- MSR1 (macrophage scavenger receptor 1)
- PIP5K1A (phosphatidylinositol-4-phosphate 5-kinase type 1 alpha)
- ADORA2A (adenosine A2a receptor)
- TM9SF4 (transmembrane 9 superfamily member 4)
- GULP1 (GULP PTB domain containing engulfment adaptor 1)
- GAS6 (growth arrest specific 6)
- ELANE (elastase, neutrophil expressed)
- MERTK (MER proto-oncogene, tyrosine kinase)
- HAVCR1 (hepatitis A virus cellular receptor 1)
- AXL (AXL receptor tyrosine kinase)
- ITGAM (integrin subunit alpha M)
- NR1H3 (nuclear receptor subfamily 1 group H member 3)
- TIMD4 (T cell immunoglobulin and mucin domain containing 4)
- MST1R (macrophage stimulating 1 receptor)
- BLTP1 (bridge-like lipid transfer protein family member 1)
- TMED7-TICAM2 (TMED7-TICAM2 readthrough)
- CLCN2 (chloride voltage-gated channel 2)
- JMJD6 (jumonji domain containing 6, arginine demethylase and lysine hydroxylase)
- ITGB2 (integrin subunit beta 2)

Gene list: phagocytosis
An endocytosis process that results in the engulfment of external particulate material by phagocytes. The particles are initially contained within phagocytic vacuoles (phagosomes), which then fuse with primary lysosomes to effect digestion of the particles. (Gene Ontology, GO_0006909)
Link: http://amigo.geneontology.org/amigo/term/GO:0006909
